Relations of Homo sapiens TSPY3 in curated interaction databases, through Pathway Commons

TSPY3 interacts with C8orf33 (BioGRID) [PMID 33961781]; CDC7 (BioGRID) [PMID 32296183]; DPY30 (BioGRID) [PMID 32296183]; TSPY8 (BioGRID) [PMID 33961781]; WDR54 (BioGRID) [PMID 33961781]; XAF1 (BioGRID) [PMID 33961781].